Organism: Homo sapiens
Source: Gene Ontology annotations
Aspect: biological process
Evidence codes: IBA biological aspect of ancestor; IEA electronic annotation

Genes annotated directly (1):
- POLR2M (RNA polymerase II subunit M): involved in, IBA; IEA

GO term: maintenance of ER location
Any process in which the endoplasmic reticulum is maintained in a specific location within a cell and prevented from moving elsewhere.
Identifier: GO:0051685
Synonyms: maintenance of endoplasmic reticulum localization
Parent terms: is a endoplasmic reticulum localization; is a maintenance of organelle location
